# chitin biosynthetic process

Organism: Aspergillus nidulans FGSC A4
Source: Gene Ontology annotations
Aspect: biological process
Evidence codes: IBA biological aspect of ancestor; IEA electronic annotation; IMP mutant phenotype

The chemical reactions and pathways resulting in the formation of chitin, a linear polysaccharide consisting of beta-(1->4)-linked N-acetyl-D-glucosamine residues.

Genes annotated directly (7):
- chsA (chitin synthase class I): involved in, IBA; IEA
- ANIA_00799 (uncharacterized protein): involved in, IBA; IEA
- chsD (chitin synthase D): involved in, IBA | acts upstream of or within, IMP PMID:8810520
- gfa1 (glutamine--fructose-6-phosphate transaminase (isomerizing) GFA1): involved in, IEA
- csmA: involved in, IBA | acts upstream of or within, IMP PMID:8810520
- bimG: involved in, IEA
- ANIA_04367 (chitin synthase chsF): involved in, IBA; IEA

Genes annotated directly: involved in, IBA (7):
chs3, chsB, chsC, ANIA_05152, agm1, csmB, chs7

Identifier: GO:0006031
Synonyms: beta-1,4-linked N-acetylglucosamine biosynthesis; beta-1,4-linked N-acetylglucosamine biosynthetic process; chitin anabolism; chitin biosynthesis; chitin formation; chitin synthesis
Parent terms: is a aminoglycan biosynthetic process; is a chitin metabolic process; is a glucosamine-containing compound biosynthetic process
